# Dna topoisomerases (TOP)

Organism: Drosophila melanogaster
Source: FlyBase gene groups

Dna topoisomerases type i (TOPI) (3):
- Top1 (Topoisomerase 1)
- Top3alpha (Topoisomerase 3alpha)
- Top3beta (Topoisomerase 3beta)

Dna topoisomerases type ii (TOPII) (2):
- mei-W68 (meiotic W68)
- Top2 (Topoisomerase 2)

Identifier: FBgg0000806
Parent terms: subgroup of Nucleic acid conformation isomerases (NCISO)
Child terms with annotated genes: Dna topoisomerases type i (TOPI) (3); Dna topoisomerases type ii (TOPII) (2)
